Transcription factor: Nr3c1 (nuclear receptor subfamily 3, group C, member 1) (part 5 of 5)
Species: Mus musculus
Database: TFLink, small- and large-scale evidence

Targets, continued:
Tsnaxip1, Timcc, Ythdf1, Tmed11, Atg13, Traj38, Rhog, Limk2, Edn1, Cercam, BC035947, Qtrt2, Zfp994, Spata33, Apol7e, Mindy3, Prol1, Fam47e, Kcnn3, Faf2, Ighv1-49, 1700028K03Rik, Siglecg, Thnsl1, Pycard,
Cib2, Dolpp1, Ankrd66, Tfdp1, Med21, Slc26a6, Itgad, Tbcd, Kndc1, Tmem35a, Arhgap36, Cacna1e, Selenoo, Ca5a, Rps24, Syngr1, Ube2o, Mark3, Gstm2, Kcnip4, Zfp316, Bcdin3d, Tcp11l1, Msr1, Rpl27,
Iqcc, Gdi1, Mid1, Gpr137b, F13b, Atp10d, Slc17a6, Aco1, Slc33a2, Coa5, Heatr4, Aak1, Noazfp, Stx2, Plekha2, Hpdl, Has1, Gm43720, Zfp784, Eif4ebp2, Cachd1, Ube2g1, Psg25, Kansl1, 9130230L23Rik,
N4bp3, Prss58, Aph1b, Smchd1, Rtl5, Nol9, Gdap2, Dbndd1, Rsrc2, Mgat4d, Mtnd4l, Usp3, Pou1f1, Scai, Tmed2, Zfp53, Ascl1, Ntaq1, F8a, Efcab11, Pdxk, Lrrc9, Ptprh, Zfp945, Dnase2b,
Spata31e2, Pld6, Cd80, Prss46, Arhgap42, Slc16a5, Nat8l, Farsa, Edem3, Gm21969, Trbv31, Sae1, Cmc2, Rspry1, Cd200r4, Nanos3, Cpxm2, Pcnx3, Kpna2, Rbm15b, Psmg1, Phrf1, Brinp1, Btg4, Gm42878,
Zfp563, Arpc5l, Zhx3, Tmem256, Lancl1, Nsmce2, C1qtnf1, Tmx1, Glud1, Abt1, Pomk, Ovol1, Or5b21, Zfp3, Ubxn10, Morc3, Rpl24, Ring1, Krtap19-5, Mphosph6, Fam243, Trpm8, Mrps35, Rnf144b, Mif4gd,
E2f1, Sod2, Zfp770, Rab18, H2-Aa, Ankrd65, Hadh, Htr1d, Fam219a, Gm13030, Brf1, Pdhx, Med26, Marchf2, Cenpw, Ncoa4, Creb3l2, Fut8, Ifitm10, Ushbp1, Tspan4, Rpl15, Ugt2b37, Cep350, Pomp,
Flot2, Ltf, Dhx16, Grb10, Ccdc110, Irag1, Klc3, Card14, Armc2, Tagln3, Bbs9, Gpr158, Txnrd3, Fbxw5, Nxph4, Zfp346, Cdh19, Kctd17, Wbp1, 1700122O11Rik, Btk, Npbwr1, Sh2d5, Scaf1, Lpl,
Lhfpl3, Evc, Atf6b, Vmn1r233, Lbh, Elovl3, 4933406P04Rik, Polrmt, Hyal5, Arl6ip1, Scamp1, Btbd3, Cd96, Cpsf3, Micu2, Col4a3, Bsg, Igkv6-14, Crnn, Ift70b, Mup10, Rapgefl1, Cmss1, Adgrl4, Dhh,
Surf4, Spsb2, Blcap, Lekr1, Bud23, Itga2b, Gtsf1l, Ebf4, Rnf126, Kcnmb4, Zwint, Tnk2, Asb12, Tcfl5, Tmem179, Kat6b, Lman2l, Prps1l1, Bacc1, Mettl28, Ccdc68, Klra7, Sntg1, Mfap2, Cyp4f39,
Gm28038, Phb2, Nmur1, Armc6, Sema6a, Klhl7, Ttc27, Kif15, Tmc1, Eif5a, Jagn1, Tmem275, Bcl7a, Tlx2, Wdr49, Garin4, Sec11c, Ighv15-2, Retsat, Phc3, Zfp759, Fam3a, Tbx3, Tbxa2r, Adprs,
Metap1d, Thra, Cert1, Rnf186, Gsap, Map6, Pigr, Siglech, Gm9776, Klhdc3, F11r, Oplah, Rgs1, Dnajc11, Ceacam19, Zfp248, Psmd9, Dusp26, C1ra, Zfp9, Hnrnpdl, Prdm15, Ppp3cb, Rpl17, Pgm3,
Samd15, Rab27b, B3gnt5, Atp6v1b1, Fktn, Adam9, Xylt2, Col13a1, Snapc2, Spink8, 4930469K13Rik, Mbtd1, Dmgdh, Cxcl11, Med7, Sofu1, Best2, Ifngr2, Adprm, Mybl2, Npr1, Catsper4, Tpx2, Zfp296, Xpc,
Slc35e1, Hnrnpr, Arhgef2, Cenps, Scfd1, Hs3st1, Herc4, Vegfb, Prl7a1, Smim5, Vwde, Arap1, Rpgr, Mmaa, Tppp2, Arhgdig, Drc7, Pkm, Mrs2, Sema3d, Nkrf, Ppp6r3, D5Ertd579e, Hpcal4, Ly6g5c,
Zfp616, Eml5, Zfp580, Zfp524, Krt87, Plpp6, Cdk12, Ddb2, Syndig1, Coro1c, Krtap28-13, Jmjd7, Or8g30, Gpd1, Myh14, Hsd11b1, Gm42543, Pnpla3, Ccr5, Zeb2, Zcchc8, Rnf183, Pigs, Dnajb14, Mgat4b,
Ksr1, Kctd19, Tas2r16, Myo16, Tbc1d17, Nt5el, Ralgps2, Oxr1, 4921524L21Rik, Baz1a, Gm6569, Lrtm1, Tgtp1, Cyba, Slc5a1, Tesmin, E2f7, Zc3h6, Carns1, Tmem38a, Zfp850, Pear1, Abraxas2, Col5a3, Mgam,
Arfgap3, Ccdc134, Magee1, Fkbp10, Thap7, P4ha1, Susd4, Plscr3, Dhfr, Gm815, Prkcd, Pde1a, Cdhr5, Cyria, Eif2s1, Klhl18, Myo1h, Chd9, Zc3h11d, BC016579, Adgrl3, Ttc28, Cfap184, Cela2a, Cops6,
Tekt1, Sval2, 9430097D07Rik, Ccdc85a, Mex3a, Pcdh18, Oog4, C9, Gm6401, Cldn34a, Maml1, Galnt7, Pcdha4b, 4930553M12Rik, Samd9l, Lpar5, Prr15l, Dio1, Dusp12, Fkbpl, Or4a74, F7, Dclk1, Zfp207, C1qtnf6,
Pip5kl1, Ighv5-9, Acvr1b, Thsd7b, Mrpl54, Zfp532, Cdh20, Dpf3, Trim17, Arpc5, Rnf20, Pank3, Clmn, Bard1, Ssh2, Osgepl1, Fat4, Grwd1, Cep78, Scamp2, L3mbtl1, Fgfr1op2, Ocrl, Zwilch, Rasgrp2,
Vps9d1, Hdac1, Tgif1, Hhipl1, Hoxb3, Mup8, Zfp37, C130050O18Rik, Pla2g2e, Rnf14, Cep68, Ttc9c, Abhd12, Edc3, Or9s23, Rpl7a, Onecut1, Bhlha9, Ebf3, Tpst1, Slc30a1, Smarcal1, Cdh24, Snx4, Trrap,
Mindy2, Fbxo7, Osbpl6, Ahnak, Cldn16, Gm10800, Eepd1, Slc6a19, Cyp2d26, Cubn, Prr33, Ucp2, Mmp3, Thsd7a, Ano6, Cfap58, Cpa3, Zfhx2, Nat8f3, Ncaph, Tbck, Atp5pd, Rgcc, Snx20, Rdh11,
Proser3, Arsk, Adipor1, Ube3d, Sestd1, Esp24, Fgf13, Il1rl2, Ubl4a, Epb41l2, Zfp787, Zfp874a, Fam151a, Skp2, Rasal3, Prdm9, Rplp1, Prkra, Ctso, Col2a1, Pde6a, Cdnf, Ddn, Vmn1r83, Camk2n1,
Ube2e1, Ccna1, Pafah1b1, Knstrn, Rsbn1l, Pmis2, Hacd4, Slc6a13, Timp4, Trim11, Ca1, Tmigd3, Serpina5, Drd5, Dnajb12, Ndufa6, Serpina3a, Elmo3, Ap1s2, Osr1, Tmem190, Tmem131, Desi2, Dand5, Gimap9,
Plcd1, Rnf121, Clcnkb, Spata31d1d, Rpp40, Slx4, Plcb1, Rassf10, Sult2a4, Palld, Tmem89, R3hdml, Lhfpl1, Sertad3, Pik3cd, Map3k7, Nrk, Atad2, Rmdn3, Setd3, Sufu, Cmc4, Mrpl44, Eme1, Cd300e,
Blvrb, Vegfc, Gpat3, Dnajc4, Gm17349, Atp5mc3, Jrk, Ybx3, Nr2f6, Bid, Tmem45a2, Zbtb32, Aoc3, Rbm12b2, 2810021J22Rik, D930020B18Rik, Gm10382, Mymx, Rdh7, Ttc38, Pam16, Eif2b1, Ikzf3, Tatdn1, Itprid2,
Mro, Golph3l, Mrps31, Zfp874b, Adgrl2, Asf1a, Rnase2a, Slc25a17, Nek6, Exph5, Smim8, Tzmp1, Gpank1, Trim66, Clip1, Gpihbp1, Tcerg1l, Dcun1d4, Dis3l, Ier5, Rwdd2a, Spem1, Alkbh1, Scimp, Tpo,
Gm5617, Rab3ip, Prn, Ate1, Ccnd3, AW146154, Ear6, Gpr55, Mettl6, Cln8, Wdr43, Tas2r123, Ado, Nav3, Dner, H2ac6, Ndufb10, Alkbh3, Nphp4, Acsf3, Erh, 1110004F10Rik, Gpr17, Mroh2b, Iqcg,
Ang, Hspa4l, Acp1, Kif5b, Sirt7, Rnf217, Cfap36, Cibar1, Erich5, Cd24a, Galnt5, Tnni1, Oprk1, Robo1, Comt, Or4c10, Cdca8, Eif2s3x, Ehbp1l1, Cfap20, Slc27a4, Abcc1, Arhgdia, Cep162, Tat,
Hdgf, 4930564D02Rik, Itfg2, Gna14, Ppp1r15a, Tmprss3, Traj30, Scly, Fry, Myl9, Tmem217b, Stxbp4, Rpl23a, Pgap1, Nptxr, Zfp354b, Unc119b, Dcaf8, Mcpt2, Ccar1, Brd8dc, Nfkbid, Gm3002, Mfn2, Banf1,
Xpo5, Mlkl, Vars1, Zfp182, Bnip3, Kif13b, Furin, Msi1, Lgi3, A930003A15Rik, Thap12, Jmy, Septin12, BC024139, Psme2, Mtln, Dlx5, Rgs17, Cenpn, Ms4a4d, Slc6a21, Ywhaz, A930004D18Rik, Ctsl, Or4c31,
Spata31d1e, Nanp, S100pbp, Txndc5, Herpud2, Oxct1, Hp, Slc25a15, Ciao2b, Zfp938, Vps33a, Cct6b, Mrpl36, Ifi203, Tex52, Rps6ka6, Lrrc19, Lta4h, Muc6, Rnf122, Ckap5, Aurkaip1, Ccdc190, Corin, Aoc1,
Emx2, Boc, Saxo5, Sh3gl3, Ly6g6g, Traj3, Ilrun, Ppp3cc, Ftl1, Sidt1, Knop1, Mog, Sec16b, Rpgrip1, Zfp804b, Pogz, Adat3, Serpinb5, Gm28036, Ca13, Dcaf15, Tm6sf2, Prx, Rhbdd1, Supt20,
Ncs1, Dars2, Tsnax, Tcf4, Ssmem1, Tmem167b, Or5w19, Armc7, Lsm3, Klhl5, Art3, 8030474K03Rik, Ramp3, Cnn3, Ctxn2, Appl2, Nfatc2ip, Bccip, Rtn2, Tdrd5, H2-T24, Or8c8, Gcfc2, Rrs1, Cdx1,
Lrrc27, Dlx1, Lamp1, Or5b99, Gpr160, Mettl13, Avpi1, Srpk3, Or4c12, Elobl, Rab19, Ankk1, Zfp281, Cyp2b19, Hk2, Nos2, Anapc13, Snrpg, Fer, Mau2, Vim, Slc27a2, Pagr1a, Ldlrad3, Ca7,
Alkal2, Slc39a10, Aloxe3, Elf4, H1f4, Serpina12, Bcam, Col22a1, Supt5, Inpp5d, Sec24c, Vmn1r180, Magix, Prlh, Alb, Wee2, Eps8, Mkks, Fgf9, Gm10778, Cdk4, Rnf185, Ypel2, Eif3i, 4933427D14Rik,
Lrrc24, Ntn1, Zng1, Mapre3, Pum1, Prss27, Ncbp2, Rpl36-ps4, Upf2, Fam133b, Dact3, Golga4, Nmrk1, Tmem91, Ttc8, Grep1, Sh2b1, Mon2, Npnt, Rnf135, Plcxd1, Nim1k, Ighv1-69, Synrg, Snx27,
Nup160, Rhbdf2, Ubqln4, Rabl3, Hrh3, Pwwp2b, F830016B08Rik, Lrrc61, Slit3, Drc12, Lce1e, Tub, Eif4a1, Gusb, Rarb, Sem1, Trgv7, Supv3l1, Rnf145, Rbl2, Chpf, Lenep, Myorg, Ly6g6f, P3r3urf,
Taf6l, Ttc32, Zfp947, Immp1l, Ugt1a8, Eva1b, Cnih4, Ubxn11, Zbtb44, Stk40, Tln1, Ankar, Zfp976, Atp2b2, Paxip1, Or10a2, Pmvk, Gstm7, Drg1, Slc28a2b, Cpne5, Patj, Mbd5, Cpq, Tm2d2,
Ces1c, Aqp8, Acad11, Lce1f, Arhgef26, Heyl, Gm10718, Ldha, Ehd3, Smg6, Dbndd2, Sva, Mgat1, Cyp2b10, Ica1l, Ptprj, Ly75, Cyp24a1, Mageb18, Trem1, Mup2, Wdr90, Urgcp, Dclre1a, Cyp2j13,
Ptgfr, D130052B06Rik, Gnas, Smim33, Tmem259, Or14j3, Elp2, Sbspon, Smim24, Hoxd12, Ptges3l, Sdsl, Greb1, Bglap, Fabp3, Or8d1b, Rfx7, Wdr73, Col6a2, Mrm3, Myef2, Acsm4, Zic3, Smg1, Slc24a1,
Trappc2, Hap1, Hdhd5, Sfmbt2, Eri2, 1700029F12Rik, Trav14-3, Mxra7, Tmprss11d, Tyw5, Rab3gap1, Ryr2, Tbc1d10c, Dennd5a, Zfp329, Polr3d, Creg1, Rtp2, Tbc1d2, Krt20, Upk3bl, Loxl1, Unc119, Qsox2, Tmem60,
Cldn11, Ap5z1, Vamp5, Fbrs, Arf3, Ppme1, Chm, Phf21b, Tmem164, Msrb3, Tmem242, Keap1, Col15a1, Iglj4, Zfp607b, Trank1, Or2aa1, Pygo2, Plag1, Lrrc43, Gm10032, Gm17617, Sesn2, Bicral, Mycbp2,
Klhdc9, Adcy6, Exoc6b, Hacd3, Metrn, Mrps22, Txndc15, Shkbp1, Prlr, Pebp4, Ripk4, Dlx4, Zdhhc1, Kdg4, Hexd, Ap3s2, Ccbe1, Slc22a17, Acadm, Pcdhga4, Cramp1, Ntn3, Gja4, Mettl4, Caap1,
Sppl3, Zfp24, Itpripl2, Vav3, Prdx5, Ier3, Dpep3, Cideb, Tas2r137, Ripk3, Twf1, Nadk, Gm20431, Sgta, Kcnj12, G6pc3, Sox8, Cops5, Hpx, Nipbl, Arhgap18, Zrsr2, Galntl5, Phtf1, Oasl2,
Cyb5d2, Pwwp3a, Cdk9, Rhcg, Ncln, Ahcy, Ssrp1, Iho1, Gm9936, Pcmtd2, Matn1, Stx16, Snrpc, 9230106D20Rik, Gdf11, Stmn2, 5730507C01Rik, Zyg11b, Pdcd2, Acin1, Ifitm6, E2f4, Homer3, Tmem239, Nipal2,
Fuca1, Sardh, Nsmce1, Chac2, Cdk5r2, Hoxc12, Grm7, Lpgat1, Cwf19l2, Tyw2, Or13e8, Dynap, Tspan18, Mamdc2, P2ry12, Slc39a14, Rbx1, Ccdc6, Cd209g, Mapre2, U2af2, Col17a1, Ndrg4, Adgrb2, Zfp267,
Anxa1, Ift38, Nell2, Sema3e, Rxfp4, Serpina3f, Spp2, Trmt2a, Eif4a2, Otp, Fbxo48, Adam10, Gm21958, H1f10, Shisa2, Rab35, Asxl3, Cnih3, Zfp867, Adck2, Dnmt3l, Hoxa3, Abl1, B3gat3, Vps35,
Lacc1, Lrrc42, Zfp429, Ddx54, Clcf1, Vwa5a, Hipk4, Utp18, Tnfaip8, Coa6, Gm49948, Xk, Higd1b, Trub2, Rubcnl, Lrp2bp, Dhx30, Cenpi, Cryl1, Tex13c1, Vldlr, Ugt1a10, Agrp, Acot6, Mecom,
Slc12a6, Slc46a2, Cbfa2t2, Zfp608, Ablim2, Bicd1, Usf3, Slc35f3, Nup107, Hmcn1, Ajm1, Ppp2r5e, Grm1, Dock1, Htr4, Acox1, Rfc1, Ajuba, Acaa2, Agps, Hpgd, Acod1, Wdr38, Mmp15, Ptrh1,
Tm9sf1, Brd4, Uso1, Tcea2, Dido1, Il13ra1, 4933415A04Rik, Neurod4, Tnpo2, Or51k7, Ncald, Dennd2c, Slc44a5, Septin1, Ldaf1, Oxt, Akr1c18, Tnfaip8l2, Znhit1, Gprc5d, Rras, Sema4c, Zswim4, Angptl1, Phka1,
Gm3625, Primpol, Prrt1b, Retreg2, Cldn7, Sox7, Clcn2, Lnpep, Tnfsf11, Pdlim7, Itih3, Slc5a11, Vil1, Polr3gl, Gstp3, Hspb2, Psmb8, Draxin, Aktip, Zfp459, Srgap3, Gpi1, Ppdpf, Crygf, Polr3b,
Wrn, Sigmar1, Prr32, Celf1, Med1, Abca16, Soat1, Shank2, Lrp8, Dnajb7, Lrrc4, Hus1b, Dpagt1, Midn, Cyth4, Rprml, Gga1, Bco2, Smim45, Fkbp11, Nol8, Pdk3, Taz, Lipt2, Exoc3l,
Cebpzos, Ribc2, Gm9945, Tmem121b, Mt3, Rrn3, Arrdc4, Mfsd11, Pink1, Or8u9, Rab11fip5, Dtnbp1, Hcn4, Lrrc28, Ccdc43, Atg5, Esyt2, Golt1b, Arrb1, Zdhhc6, Prrg2, Cebpe, Qng1, Tox4, Mpp2,
Cfap100, Fxr2, Actr6, Sucnr1, Zfp937, Ranbp10, Gata3un, Clk1, Hebp2, Gm10406, Vps26a, C8g, Slc72a1, Rars1, Gpr137, Selenov, Mapkbp1, Commd3, Ptprd, Or2l5, Rtn4ip1, Acoxl, Ppp1r37, Slc12a9, Dnajc15,
Fgfbp3, Zfp454, Cdk13, Cep95, Prkaa2, Zfp345, Mup5, Ercc1, Lgmn, Cdk7, Or5v1, Rbbp5, Trpm2, Rpusd3, Spidr, C2cd4c, Disp3, Ect2, Akap8l, Cd300ld, Pik3ap1, Traf3ip3, Cdk5r1, Hoga1, Sfxn2,
Agfg1, Lsm14a, Pttg1ip2, A630076J17Rik, Saxo6, Ambp, Tekt5, Wdr48, Rgp1, Madcam1, Ighv2-6-8, Fbxl2, Samd8, Gstt3, Slc60a2c, Nars2, E130208F15Rik, Npas4, Abr, Dhx58, Whr1, Ankra2, Arhgef25, Aldh4a1, Rtl6,
Sec24a, Grn, Tnk1, Camta1, Ddx41, Nup205, Or8b57, Prkacb, Trim30a, Tollip, Pole4, Sgf29, Ihh, Mat1a, Nucleolin, Adra2c, Cryba4, Lins1, Carmil1, Serpinb9, Rbfox2, Cped1, Xpnpep2, Lrrc3c, Aars1,
Ppil4, Nt5dc2, Aldh3b3, Spag1, Plekhg1, Slc38a7, Gast, Meis2, Tbc1d32, Scn1a, Dusp15, Id2, Gm10801, Necap1, Vps4a, Dynlrb2, Cyp2a22, Bloc1s6, Atp6v0e2, Gm4131, Catsper2, 4933424G06Rik, Tars1, 1700003H04Rik, Cdkl5,
Amot, Crybg1, Ttc23l, Kpna6, Nkx2-3, Bsn, Tmem191, Obsl1, Zfat, Rnf112, Caln1, Golga3, Wdr53, Mat2a, Gm4861, Exd2, Traj13, Pfdn1, Cdc34b, Emg1, Bmp1, Rab13, Pla2g4e, Phf7, Chid1,
Naa50, Fech, Cyp4f40, Frem2, Sgsm2, Pnpo, Mrps12, Emc8, Snrnp40, Zfp2, Chrm5, Tmem170b, Acly, Ddx39b, Csf1, Fbxo10, Gm4871, Iba57, Hspa4, Lman2, Ilf3, Cdr2, Kif17, Mgst3, Stox2,
Trim10, Iars2, Lrtm3, Mrpl33, Marco, Stbd1, Slc29a2, Slirp, Tbcb, Ascc3, Atf7ip, 2310057M21Rik, Mtmr7, Cct3, Pdxp, Zfp72, Secisbp2l, Slc5a6, Dock6, C130032M10Rik, Lrrc71, Il10rb, Dynlt3, Tctn3, Gmps,
Pabpc1l, Gm6899, Tnfsf4, Alkbh6, Catsperz, Thrap3, Adm, Psma7, Dmac2l, Tsc22d2, D830030K20Rik, Sox17, Nop10, Faap20, Rab21, Pdrg1, Polr3e, Nsd1, Hs2st1, Gm5444, Kash5, Dok4, Or5p80, Ino80c, Tti2,
A630010A05Rik, Or4k15c, Mlip, Mtmr3, Pimreg, Mcur1, Rnd2, Lime1, Fbxl17, Ace, Ccdc54, Pnn, Defb45, Garnl3, Stag2, Lztfl1, Pasd1, Lnx1, Ddit3, Akain1, Slc35b3, Acot4, Wdsub1, Kmt2b, Golga7,
Wipf2, Shprh, Rxylt1, Smim10l2a, Acsbg3, Traj21, Gm11437, Cngb1, Tbrg4, Gbp4, Fbxw11, Eno1, Stat5b, 4921508M14Rik, Lats2, Mpeg1, Pithd1, Mfsd6, Ppil6, Cop1, Dcstamp, Ppp1r14b, Hs3st2, Skap1, Adra2b,
Omd, Ssna1, Nosip, Slc6a8, Fam209, Spc25, BB019430, Rab11b, Cabyr, Alk, Churc1, Fbxl7, Pck2, Celf6, Tm4sf5, Klf11, Bcl2a1a, Usp19, Defb39, Mrpl51, Spred1, Prr35, Fahd1, Ubap2, Rbbp7,
Micos13, Ptprr, Mss51, Ighg1, Nr2c2, Hsp90ab1, Or51ag1, Cbx6, Sema3g, Rilpl2, Anxa11, Nrbf2, Npl, Prss28, Flywch2, Smtnl1, Utp14b, Ccdc13, Fastkd3, Ska1, Unc5c, Rps15a, Dennd4c, Lrrc78, Syne3,
Pdgfrb, Mrpl12, Psmc3ip, Smc5, Ubr7, S100a1, Tdo2, Kdm3a, Nsg2, Tnfrsf17, Atp6v0a1, Kit, Trir, Vmn2r30, Alg3, Ifi208, Ebna1bp2, Rmnd5b, Hsph1, Ppm1e, Exosc5, Zswim5, Cdkl2, Usp29, Chpt1,
Gpam, Eri3, Tusc2, Ccl27a, Ptchd3, Fam124b, Gid4, Scarf2, H2-M10.3, Pnrc1, Lrrc10b, Mt4, Veph1, Atp13a1, Sppl2c, Zfp235, Fem1a, Cmklr2, Rfc2, Tas1r1, Deup1, P4ha3, Pld2, Plekhs1, Gemin2,
Ptms, Mycs, Acan, Sult1a1, Or8b53, Creg2, Cib1, Hist1h2ap, Bzw2, Rnf138, Dusp28, Rhof, Syn3, Insm1, Lipa, Traj43, Ccne2, Ca10, Zfp93, Aldh3a2, Lingo2, Adamts16, Lbx1, Cyp4f16, Txnip,
Phlpp2, Luc7l2, Hint2, Wnt6, D430041D05Rik, Hivep3, Hus1, Xrra1, Cxcl15, Gpat4, 9130008F23Rik, Pde7a, Fancc, Gbp5, Rpusd2, Or1e1, Abca8a, Wfikkn1, Tkfc, Lox, Dpy30, Ttll4, Lhfpl5, Cmtm1, Atp5me,
Cep19, 4930444P10Rik, Vmn2r7, Tppp3, Rbmxl2, Copb2, Ern1, Arl4a, Hnrnpa1, Dusp2, Ankrd11, Ighv1-76, Tpp1, Ifitm5, Fam13a, Sla, Scn4a, Cacng2, Lhpp, Wdr44, Nt5c3b, Smg5, Tinag, Krtap5-4, Klhl9,
Znrf1, Gm11541, Stau1, Dcaf5, Dnah2, Colec10, Nup214, Dnajb2, Acat1, Rtel1, Dpp9, Jdp2, Dipk2a, Rptor, Abcg4, Tex53, Otof, Map10, Slc7a8, Gprc5b, Spint3, Erv3, Kras, Or6n1, Plekha8,
Fam110c, Spta1, Ppp1r3a, Wfdc6a, Fsd1l, Zfp735, Ube2u, Dmrta2, Alg12, Cnnm4, Ash2l, Krt33a, Bnipl, Mrpl23, 1810065E05Rik, Foxp3, Smim22, Gale, Ythdf2, Svop, Cenpv, Bcas1, Zcwpw1, Med4, Unc5b,
Gfap, Smim12, Med12l, Ighv1-34, Sema3f, Lrp1, Themis2, Fes, Cimip3, Zcchc14, Actg1, Il21, Srrm1, Fen1, Dpy19l2, Arfip2, Cpne4, Gtf2ird1, Cnep1r1, Mtmr10, Iqsec3, Amhr2, Banf2, Hook1, Minar1,
Rnf114, Fndc4, Pspc1, Nmt1, Xlr4c, Oaz1, Crygn, Klrb1b, Jam2, Zic5, Slc25a16, Tspan31, Shb, Dnah1, Erich2, Lrrtm4, Alkbh2, Foxa3, Tns2, Knl1, C730034F03Rik, Or6c201, Insl3, Fndc3c1, Zfp712,
Gpr65, Ovch2, Add3, Sart1, Sec24b, Nherf4, Camk4, Cthrc1, Ptcd1, Senp6, Pkia, Idua, Hecw1, Krtap16-3, Epb42, Slc4a8, Lsamp, Lmo4, Tas2r7, Pde4d, Fcho2, Tmem121, Zfp148, Kctd21, Cd180,
Pex10, Cd53, Lonrf3, Gja3, Ighv1-58, Ext1, Lama1, Cysltr1, Ncoa7, Lnpk, Glt8d2, Pdha1, Fank1, Zfp30, Gart, H2-Eb2, Ly6e, Vmn2r69, Pop4, Acta2, Rexo1, Ifna9, Cep76, Pabpc6, Vps11,
Nedd1, Slc7a7, Extl3, Plin5, Kat14, Niban3, Kcnn1, Sprtn, Pde12, Chrnb4, Tnks, Or12e14, Ccdc184, Qrfprl, Cyp26b1, Nudt2, Hs3st3b1, Nfatc3, Slc25a22, Tspan7, Dxo, Ttc34, Rpl14, Rbfa, Tshr,
Rsad2, Mblac1, Fgf4, Ptpn12, Mmp1a, B4galt4, Mark2, Gnpnat1, Krtap9-20, Ndnf, Gm21970, Rskr, Tnfrsf9, Marchf11, Capza3, Tmem80, Adarb2, Atg12, Rundc3a, Vmn1r191, Semg1, Nck1, Rnf5, Pfkfb4, Sh2d2a,
Slc16a3, Ap3s1, Cep72, Trbv12-2, Lgals7, Irf2, Gm527, Cdc73, Psma6, Fbxl6, Stub1, Tars2, Dlgap2, Fbxw20, Hoxb6, Adgrf1, Sp4, Rpl19, Nab1, Ets1, Bcl11b, Usp42, Dnajc22, Sla2, Cfap126,
Fgfr1, Gpa33, Proser1, Alox5ap, Arhgap9, Serac1, Bcl2a1d, Slc36a4, Gfpt2, Tmem234, Uba5, Antxr2, Ptafr, Ndst3, Itpk1, Ugt2b38, Zfp239, Abcf3, Ewsr1, Lrba, Tmem65, Golim4, Pgs1, Ptk6, Agl,
Gys2, Rnase1, Cpsf6, B3galt6, Wfdc13, Spin1, Wnt3, Or13c7, Cdh17, Map4k5, Wnt16, Ints5, Ppp2r5a, Dnajb11, Tmem33, Tubgcp4, Ttc13, Ddx18, S100a11, Borcs8, Vit, Arpc1a, Slc22a27, Kcng2, Cdk18,
Palm3, Wfdc17, H2ax, Ints9, Vmn1r185, Ndufb3, Ticam1, Elf3, Vta1, Rps27, Kcnh5, Gm5082, Tgoln1, Slc66a2, Bdp1, Dydc1, Itpkc, Cgnl1, Npc2, Rdh19, Dnai1, Krt79, Trgj3, Itfg1, Slc2a3,
Hoxc9, Marchf7, Spaca6, Gsta1, Relch, Ccdc38, Echdc2, Echdc3, Morc4, Mrm1, Terb2, Mettl21a, Glp1r, Dennd1a, Peds1, Gprasp2, Fbxo40, Macir, Tmem161a, Nova2, Spry2, Fyb1, Rnf17, Akap14, Ncf1,
Coro2a, Or7a35, Saraf, Acbd4, Nsmf, Rcsd1, Lamtor1, Wdr25, Fibin, Mageb3, Dus4l, Dzip1, Dipk1a, Atp7a, Rabep1, Qdpr, Ptprc, Tmem174, Zfp551, Agbl2, Traj24, Or10aa1, Ammecr1, Trbj1-4, Lrrc46,
Zfp609, Plekhh3, Ankle1, Glyr1, Nudt6, Mea1, Kif23, Asic4, Epm2a, Or10q1, Pbrm1, Lipg, Pard6a, Nanos1, Mrpl45, Bad, Rgs11, Slc35d3, Gsg1l, Prune1, Ywhag, Slc2a1, Omt2a, Slc25a25, Fn3krp,
Gpr26, Ifnb1, Abhd6, Gsc2, Nop14, Gm3138, Xylb, Gm27235, Evl, Enpp2, Srrm2, Odf2l, Crot, Or6s1, Or51v8, Zfp369, Zscan26, Cnmd, Pycr2, Ust, Wdr5, F9, Zfp872, Hoxd13, Btf3,
Pate2, Wnt2b, Azgp1, Or4x6, Col28a1, Thy1, Trp53bp2, Snx6, Shisal1, Tnip2, Cntnap5b, Prps1l3, 6820408C15Rik, Cfap251, Pah, Ganab, Tasor2, Zc2hc1b, Gimap7, Celf4, Rtkn, Nfs1, Zmym2, 1700003F12Rik, Mfap5,
Cenpt, Mdh1, Tank, Rad23b, Eddm3b, Galntl6, Spink2, Gm42669, Srd5a1, Muc20, Mchr1, Jtb, Cplx4, Spink6, Asic5, Slc9a9, Ighv5-9-1, Pcdhgc3, Gask1a, Krit1, Jarid2, Fam89b, Cars2, Myoz2, Vnn1,
Dll1, Sycp1, Fam151b, Cnot4, Or8b55, Rbbp4, Cln6, Or5bw2, Miga1, Id1, Aknad1, Sirt5, Serpine3, Rxrb, Dhrs13, Spopl, Tomm5, Ankef1, Btbd2, Ctsw, Smim17, Zfp382, Uchl4, Jph1, Mpv17l2,
Srrd, Hps3, Ebp, Camsap2, Ppcs, Flvcr1, Ros1, Slc3a1, Dmtf1, Ino80e, Cpne7, Cfap52, Kctd18, Igkv6-17, Ppp1r7, Znhit6, Hapln3, Fgfr4, Sipa1l3, Slc35e2, Cdrt4, Ubr4, Slc2a2, Prmt5, Pphln1,
Chmp1b2, Cytl1, Nom1, Gps2, 1700102P08Rik, Pacsin2, Cdc7, Nmnat1, Rbm46, Rab40c, Gm10392, Zim1, Gng10, Prelid1, Wrap73, Lcn4, Golga1, St3gal2, Tunar, Ubxn8, Gm14393, Ces1d, Podn, Gm15557, Kcnk12,
Grxcr1, Otud5, Coq10a, Rbck1, Dnajc17, Lama3, Riok2, Lrrc59, Spice1, Mrps28, Snx32, Ngdn, Ankrd55, Tspoap1, Eef1d, Ccl12, Zfp658, Ubtd2, Map2k2, Slc45a4, Dcaf4, Gpx4, Homez, Ublcp1, Fscb,
Cnpy1, Erbb4, Stradb, Rab1a, C5ar1, Nisch, Usp24, Hnrnpa2b1, Calm2, Selenot, Plcl2, Cpsf4, Pstk, Ppp6c, Rab10, Lao1, Mlh1, Rnf225, Mfap1a, Tafa3, Taco1, Trmt112, Daam1, Vmac, Rap2b,
Tlr9, Neil3, Acp5, Xkr7, Fads2b, Ccdc71, Pygb, Or9m2, Sort1, Zkscan4, Ccdc15, Ctnna1, Trmt6, Tmem42, Tff3, Stard9, Stk11ip, Cd209f, Smap2, Plppr5, Slc24a2, Safb2, Gm20422, Bicc1, Myoc,
Thyn1, Nsf, Pcdhb13, Pfn2, Rcn1, Or8s10, Traj18, Pom121, Camk1d, Rgsl1, Brd7, Zfp62, Sdc1, Nudt13, Krtap20-20, Jcad, Fcgr3, Stx5a, Phlda1, Cnpy4, Pced1b, Atg4a, Notch3, Prl3d2, Traf6,
Gm28047, Lag3, Ccr7, Adgrb1, Gm10277, Fnbp1l, Gpc5, Chmp5, Glb1l, Foxi2, Dst, Mtres1, Kcnc2, Prr13, Crtc3, Spink4, Crlf1, Adcy8, Fkbp14, Rad50, Steap4, Zmynd11, Nphp3, Alkbh7, Scn10a,
Or4c121, Il1f9, Arl5c, Tmem62, Resp18, Denr, Rnps1, Obi1, Stac, Ntmt1, Tafa4, Grap2, Utp25, Fam124a, Jhy, Mme, Mapk7, Uap1, Zfp91, Bco1, Rnf25, Col12a1, Pole2, Coasy, Vdac2,
Lifr, Egf, Coq8a, Cyp51, Cdkn2aip, Actn4, Telo2, Spata2l, Gmfb, Fam234a, 4833439L19Rik, Slc17a7, Gls, Cc2d1a, 2010315B03Rik, Piwil1, Dhrs9, Ubap2l, Brinp2, Arap2, Or5w14, Ugt2b1, Snx1, Sp3, Prxl2c,
Gtf2i, Mcts1, Heatr1, Ppl, Marcksl1, Snx25, Slc9a4, Apobec3, Rgs8, Ndel1, Atp6v1e1, Gm21411, Ptger4, Siglec1, Stk35, Gm10719, Coro1a, Cdc14a, Gm21983, Tbc1d9, Rad51d, Cd9, Dstn, Sack1a, Uty,
Plcxd3, Zfp503, Rpp30, Cchcr1, Stx3, Prob1, Plcb4, Fbxl18, Lrrk2, E2f8, Zc3h13, Ncapd2, Rhbdf1, Spata31, Mst1, Mphosph8, Pnpt1, Ripply3, Mef2a, Zfp617, B3galt9, Gtf2a1, Hhatl, Rab7, Abcg8,
Rpl21, Vgll3, Tmem119, Ctu2, Ppy, Scnn1g, Slc37a2, Kcnq4, Naf1, Ccdc83, Gnat2, Hc, Fer1l4, Ces3b, Magt1, Hdlbp, Nyap2, Vgf, Sgo1, Cdkn2d, Gm10845, Tirap, Cdc42ep4, Rabggta, Myh11,
Igfbp6, Gcdh, Ifi47, Snf8, Dnajc10, Gmip, Cd300lg, Hsbp1, Rac3, Serp2, Cog5, Sorcs2, Zap70, Btd, Tfg, Pld3, Ltbp1, Gna11, Ccdc73, Ncdn, Fpgs, Aldh9a1, Myh13, Atl1, Sema6b,
Fam149a, Rab31, Tpst2, Cage1, Stambp, Fgf1, Msx3, Mpv17l, Pla2r1, Crb3, Zfp952, Snx11, Cdk20, Sult1e1, Ank3, Hes6, Snhg11, 6030498E09Rik, Mllt6, Msl3l2, Tmc8, Ifit3, Ccdc85c, Nbas, Usp46,
Gys1, Champ1, Hint1, Lrrc4b, Rpa1, Hmx1, Zfp873, Mvd, Nrgn, Col4a2, Lypla2, Mmp2, Il9r, Supt3, Maged1, Dagla, Nkg7, Itgal, Ces4a, Dhx8, Vps51, Gm10447, Adh1, Wdr4, Gm5600,
Polr2g, Hoatz, Ing4, Adgra2, Gata1, Pcgf1, L3mbtl2, Cd244a, Zfp365, Mmut, Ppan, Dpep1, Rnaset2a, Csf3, Acp7, Icam2, Blzf1, Rnase13, Tmem266, Spaca9, Radx, Gm10974, Hif1a, Tex12, Nipsnap3b,
Lrrc8a, Arhgap40, Hapln2, Nab2, Ndufb2, Rgma, Mpnd, Abhd4, Ciz1, Lipn, Adgre5, Pak1ip1, Bsdc1, Rack1, Sowahb, Vegfd, Aldh5a1, Caskin2, Cyb561d2, Trib2, Jam3, Stmnd1, Scml4, Prl8a9, Inhbc,
Vcp, Zcchc3, Il10ra, Rrad, Psat1, Zcchc7, Nsd2, Tnfsf13b, Tmem163, Saxo2, Ppp1r26, Rps11, Spp1, Cyp39a1, Necab1, Grhl3, Acsm5, Atp12a, Begain, Gdf9, Tmem185b, Prr9, Kbtbd8, Prr29, R3hdm4,
Nefm, Spic, Ahi1, Tmem14c, Sftpb, Mtcp1, Samd1, Txndc17, Snrpb, Cryzl1, 1700084M14Rik, Sra1, Ppt2, Ncmap, Khdrbs3, Kif3c, Sesn3, Hsd17b12, Prdm6, Ptges3, Klf8, Myo1d, Cmip, Ffar4, Slc6a16,
Ywhae, Ccdc106, Ndrg1, Gm1553, Erich1, Dazap2, Scgb2b3, Crygd, Ednrb, Myo1f, Cnp, Ulk1, Pagr1b, Trav8n-2, Ebi3, Slc19a3, Gm10663, Grk5, Pdcd10, Plbd2, Afg3l1, Bmp15, Tmem107, Ace2, Fat2,
Sesn1, Scg2, Med15, Slc8a2, Urb1, Zfp593os, BC035044, Uqcc3, Gpr143, Or4a81, Snrpn, Abitram, Gm2888, Fcrl2, Fam204a, Dcaf6, Exoc1, Phkg1, Dlst, Tcp10c, Oprl1, Irgq, Kti12, Atp11a, Gon7,
Aqp7, Bcat1, Prim1, Hcrtr2, Ercc5, Ubald1, Lat2, Mapk1ip1, Ccdc149, Gm13274, U90926, Noc3l, Csnk1g3, Zfp456, Rev3l, Haus3, Cul4a, Iqsec2, Numa1, Gclm, Nfrkb, Nrf1, Mrrf, Slc17a5, Or6k14,
Fgd3, Ptges2, Cd40, Or56b1, Cacna2d1, Fam8a1, Mylk4, Mgst1, Or5p72, Pon1, Uxt, Tmem215, Gypa, Olfm5, Zzz3, Pip5k1a, Slc35f6, Dhx9, Vsig10, Septin8, Esr1, Or4c108, Tmf1, Pm20d2, Aph1c,
Plekhh2, Nkx1-1, Ubxn6, Zbtb7c, Deaf1, Nudt8, Flvcr2, Flrt2, Mypop, Pts, Igkv2-112, Tfrc, Taf1a, Dcaf12l2, Arid3b, Cd164, Ighv2-7, Stap2, Abi3, Or1j18, Fitm1, Ighv6-3, Nog, Opn1sw, Gm11114,
Scarb1, Ass1, Agpat4, Tnfaip8l1, Pdxdc1, Comtd1, Washc2, Frmpd4, Mast4, Cyb5r3, Dhtkd1, Mast3, Map4k4, Arpin, H2bc7, Rnf152, Rad23a, Ighv1-37, Rom1, Taok3, Abcd3, Oxsr1, Fgf7, Calb2, Msh3,
Kynu, BC106179, Leap2, Cdc14b, Atxn7l3, Or1o4, Gm20537, Cldn34c4, Far1, Trgc3, Fzd10, Atg4d, Zgpat, Ccdc188, Ddhd1, Colgalt1, Traf3, Sipa1, Kbtbd7, Man2a2, Slc9a1, Gm10912, 4933402N03Rik, Slco3a1, Or5an11,
Il25, Mrpl37, Lrrc14b, Lrrfip2, Atxn3, Fancd2, Atg16l1, Gpx8, Slc25a29, Slc35b2, Dusp22, Rnf130, Esp6, Parvg, Cox6b2, Hemk2, Sdr16c6, Dnajb5, Pced1a, Zfp661, Ears2, Arhgef11, Pjvk, Pxylp1, Dnajc1,
Cyp2w1, Gstk1, Eps8l1, Amph, Ndufaf3, Or4f60, Cntfr, Ralgds, Dctn6, Rftn2, Nek8, Msn, Pcdh15, Cyp2d10, Arhgap24, Eif2b4, Vrk1, Ahcyl1, Gigyf1, Trim35, Oxa1l, Sertad2, Il2rb, Or10ag58, Npb,
Pdlim3, Tnfrsf11b, Klri1, Eea1, Il1rapl2, Srebf2, Fam98a, Nid2, Glipr1, Lix1, Terf1, 1810010H24Rik, Sod3, Vmn2r13, Cep104, D7Ertd443e, Shc4, Ptpdc1, Pold4, Tatdn2, Ctrc, Ntpcr, Gm21976, Marf1, Mlst8,
Tmt1a, Gstm6, Myo15b, Manbal, Tbrg1, Zup1, Umad1, Usp2, Pikfyve, Ahsa1, Eva1a, Kcnk4, Htr1a, Vmn2r74, Impa2, Nmb, Plekhb1, Ptpro, Pcif1, Sumf2, Zfp105, Casd1, Slc1a1, Zmiz1, Igkv12-89,
Prdm16, Aldh1b1, Ppp5c, Shcbp1l, Trbc1, Zfp677, Pin1rt1, Prpf18, Hdhd2, Slc39a8, Sf3b3, Gm20538, Cd2ap, Pclo, Foxred1, Igkj2, Rab3b, Gpr141, Bltp3b, Ndufa10, Exoc3, Nkain3, Stxbp6, Calhm4, Adprhl1,
Tlr3, Or8s16, Gpr155, Klc1, Hps6, Csnk1e, Tex14, Cklf, Coa3, Atat1, E330034G19Rik, Cadm1, Gipc2, Twf2, Zdhhc7, Ube2c, Klrk1, Stx18, Tmem200a, Cldn23, 9330161L09Rik, Zc3hav1, Sbsn, Rfk, Zfp354c,
Kcnh2, Tgm1, Pdcd5, Stt3a, Pigh, Aldh8a1, Glb1, Alyref, Sdr42e1, Dlx6, Ccar2, Mmgt2, Rpp25, Has2, Pcdhb2, Psen1, Adh7, Tor1aip2, Lemd3, Dip2c, Ccnb1, Dlx3, Ybx1, Actrt1, Stil,
Stk33, Gm4847, Got1, Tln2, Usb1, Slc25a18, Rnf8, Tubgcp6, Fgd6, Lctl, Rhox2f, Or2t47, Sez6, Incenp, Fignl1, H2-Q4, Ugt1a6b, Mrpl14, Ftmt, Med31, Tnrc18, Flrt1, Gm21954, Zfp106, Strn,
Mcm9, Ovca2, Abhd17c, Tmod3, Sbk1, Lsm5, Or4c15b, Nmral1, Kirrel1, Fam89a, Dbt, Atp1a2, Crispld2, Pcbp1, Btbd17, Tmem141, Lrrtm1, Pik3c2g, Map3k11, Ankrd40, Pcdhac1, Gulo, Tagln, Ppa2, Socs3,
Alx1, Selenos, Tmem11, Qrfpr, Ssh3, Lsp1, Birc3, Coa8, Dph5, Arhgap28, Lix1l, Ptges, Psmb4, Pdzd11, Zfp488, Sfn, Rassf5, Aup1, Ints7, B2m, Adgrf2, Snrpd2, Lmo3, Fcgr4, Mrps24,
Gpat2, Coro6, Adap2, Ctss, Gatd1, Krt222, Cacng5, Eeig1, Dnajc6, Syce1, Gdap1l1, Eif2b3, Mocs1, Gtsf1, Paqr8, Nrros, Tceal1, Hoxb2, Stra6l, Rfxank, Gsg1, Pkn1, Dusp9, Dvl2, Rps6kc1,
Lce6a, Nutm1, Ripor3, Or8c10, Gm20547, Lce1g, Klhl31, Rps23, Stk26, Stab2, Duox1, Aadacl3, Krt35, Sdhb, Gtse1, Adra1a, Ocm, Kcnk13, Msh5, Aadac, Abcc9, Nme5, Rab2b, Zfand1, Lratd1,
Alkbh4, Catip, Cyp2j11, Ccl20, Dnajc8, Thumpd1, Fbxo33, Dnah10, Tbxas1, Cmtm3, Npsr1, Pfn4, Pgk1, Noxred1, Pcyox1l, Nectin3, Tcf21, Prss48, Tas2r119, Krtap10-4, Rad21, Tyms, Rfx5, 2510039O18Rik, Ubn2,
Kansl3, Rpl13a, Supt7l, Higd1c, Vmn2r93, 9030612E09Rik, Gm4924, Bcl7b, Faf1, Mmp27, Lrrc73, Daglb, Pla2g15, Ppp1r11, Haus5, 2310002L09Rik, Capn7, Ct45a, Adam12, Tacr1, Atp11b, Lrrc57, Mrpl32, Usp37, Rapgef6,
Mrpl28, Zfp811, Trim7, Gja5, Zmpste24, Mageh1, Vmn1r230, Clcn1, Me1, Kbtbd11, Cab39l, Or6b2, Chkb, Cers6, Ogfod2, Smg7, Ngef, Faxc, Ric1, Fgf11, Cdca4, Pemt, Dyrk2, Ighv5-4, Mbip,
Lrch3, Eapp, Cwf19l1, Vps26c, Zc3h12b, Mcm4, Ripk1, Gjb1, Lpcat3, Pick1, Traj26, Upp2, Ccpg1, Adam1a, Abcf2, Igsf3, Gnptab, Ostn, Suox, Ypel1, Accsl, Prcd, Uck2, Kcnq1, Fasn,
Maff, Srgn, Arid1a, Slc52a3, Or2bd2, Cpxm1, Myl6b, Mtf2, Mmd2, Col8a1, Mplkip, Thoc6, Nup58, Slc22a26, Sfrp4, Gabrg3, Cript, Limd1, Ppox, Rad21l, Mdh1b, Vcpip1, Rab11fip1, Fam169a, Myoz1,
Rwdd3, Kcnmb1, Pgp, Spint1, Pi15, Inca1, Cyp17a1, Lrfn2, Tgm5, Hspb9, Ttyh2, Mon1a, Gm19426, Trbv12-1, Krt8, Slc31a1, Dnai2, Sypl2, Pex6, Pde4dip, Sel1l3, Xrcc5, Rbm38, Syt14, Senp7,
Or9s13, Cplane2, Ctps2, Elk1, Psma1, Cdk16, Fzd4, St3gal3, Gm14214, Cda, Ins1, Ccdc186, Cish, Mtcl1, Zmym5, Lmbr1, Naip1, Kng2, Nuggc, Serpina3k, Zbtb47, Abi3bp, Nme7, Scmh1, Ubfd1,
Atp6v1a, Reln, Masp1, Zfp112, C3, Hic1, Nup93, Gm10118, Dync1i2, Tulp4, Hoxb7, Il2rg, Nlrp3, Pskh1, Slc33a1, Stk10, Hs3st6, Cep131, Rapgef2, Larp7, Fbxo36, Zpld2, Galnt11, Mkrn1, Plekho1,
Dram2, Ifnl3, Etf1, Sh3gl1, Uqcc5, Chchd2l2, Mrps7, Siglece, Clec10a, Polr2c, Slc35g2, Airim, Mdk, Nptx1, Ethe1, Fbxo3, Mctp2, Sez6l2, Gsx2, Gigyf2, Sphkap, Crabp2, Npc1, Mtnd4, Bclaf1,
Lrrc51, Tnfsf12, Gstz1, Glcci1, Slc35f1, Cct2, Gc, Orc1, Procr, Lonp2, Ebag9, Dcbld2, Smarca4, Wdr46, Wfdc21, Pdp1, Bcl2l13, Gimap6, Cpne1, Rasa2, Cyp2t4, Gcg, N4bp2l1, Ankrd23, Crybg2,
Oacyl, Dpy19l1, Vcf2, Muc4, Slc10a2, Zbtb39, Cep120, Gtpbp6, Clec4d, Rps12, Flrt3, Lce1i, Ppp2r3a, Ankrd1, Mrpl34, Myo7a, Cisd2, Ikbkg, Ppp1r2, Arhgef9, Ly6g2, Txlnb, C8a, Spmip6, Tasl2,
Zmat2, Tmem59l, Igbp1b, Star, Sgip1, Tbcel, Tubg1, Pcdhga12, Crnkl1, Bhlhe41, Abraxas1, Ankrd35, Iqcb1, Zfp668, Galp, Tex9, Csta2, 1700028J19Rik, Slc6a15, Akap5, Pde10a, Arhgef12, Hsd17b3, Mrpl3, Cfap157,
Ackr2, Naa38, Dctn3, Gm20503, Arrdc3, Panx2, Ppp1r10, Abtb3, Casp2, Vps28, Emc9, Slc15a5, Liph, Nebl, Kxd1, Myo5a, Gm9922, Trmt10b, Sptan1, Cyp20a1, Mapda, Syt5, Ralgapb, Snx5, Casc3,
Peli1, Sarm1, Stum, Cnot1, Wwc1, Vps26b, Mamld1, Dusp7, Hic2, Sp5, Nav2, Armc3, Pramel23, Pcsk6, Usp5, Trbv17, Suz12, Rnf113a2, Klrb1c
